# basolateral plasma membrane

Organism: Homo sapiens
Source: Harmonizome dataset GO Cellular Component Annotations 2015
Set type: cellular component

The region of the plasma membrane that includes the basal end and sides of the cell. Often used in reference to animal polarized epithelial membranes, where the basal membrane is the part attached to the extracellular matrix, or in plant cells, where the basal membrane is defined with respect to the zygotic axis. (Gene Ontology, GO_0016323)

Genes (164):
SLC9A1, P2RY1, SLC22A2, SLC4A7, MAP7, CTNNA2, ERBB3, DLG3, FRMPD2, C5AR1, NDRG4, KCNC2, ANK3, LIN7A, SLC23A2, PROM2, ENPP1, MAP4K2, HSP90AB1, AP2A1, SLC40A1, CLDN19, SLC29A2, STX2, SLC26A5,
SLC9A4, CXADR, NKD2, CDH17, NUMB, IL6R, STK39, EPCAM, S100G, NOD1, KCNQ1, ANK2, DLG2, ATP7B, ARRB2, ATP7A, RHBG, LIN7B, TGFA, CNNM2, P2RY4, MYO1D, BSND, CLDN8, B4GALT1,
PKD1, SLC7A6, PIANP, RAB17, TRPC4, ERBB4, CADM1, CA4, KCNJ4, CLDN7, OTOF, ADAM9, SLC22A5, LIN7C, ABCC6, AJAP1, PDGFB, SLC8A1, CA2, MSN, ABCC4, KCNJ10, SLC39A5, MEGF10, MARVELD2,
SLC22A8, VANGL2, SLC4A11, PALM, CFTR, SLC2A9, ATP12A, MEGF11, DLG4, SLC7A7, LDLR, SLC26A6, HEPH, ERBB2, SLC22A6, SLC26A7, SLC22A9, CDH1, ITGA3, SLC10A1, ADRA2A, HPGD, AQP3, ADORA1, DLG1,
SLC4A10, DSTYK, ST14, STX4, CA11, ATP1B1, BEST1, AQP1, SLC4A1, SLCO1B1, SLC34A1, AQP4, EZR, CTNNB1, MLC1, ATP6V1B1, PTH1R, SLC2A1, KCNN4, TJP1, SLCO4C1, AQP2, ATP1A1, SLC7A8, SLCO1B3,
FXYD2, SLC22A1, EGFR, TEK, SLC12A2, MYO1A, CA9, SLC12A6, CD46, CD44, SLC29A1, CD300LG, RHCG, AQP9, SLC4A4, SLC16A10, SLC13A5, GPIHBP1, ABCC1, DAG1, SLC4A2, CHRM3, TRPC1, CASK, STXBP3,
P2RY6, LPO, ANK1, TLR9, CDH16, ANXA1, SLC14A1, SLC22A7, DSP, NAIP, UMOD, CEACAM5, SCRIB, ANXA2

Link: http://amigo.geneontology.org/amigo/term/GO:0016323
